GO term: 3' overhang single-stranded DNA endonuclease activity
Species: Xenopus laevis
Database: Gene Ontology annotations
Description: Catalysis of the hydrolysis of ester linkages within 3' overhang single-stranded deoxyribonucleic acid by creating internal breaks.
Identifier: GO:1990599
Synonyms: 3' overhang single-stranded DNA endodeoxyribonuclease activity
Parent terms: is a single-stranded DNA endonuclease activity
Aspect: molecular function
Evidence codes: IEA electronic annotation

Genes annotated directly (2):
- snd1.L (staphylococcal nuclease and tudor domain containing protein 1 L homeolog): enables, IEA
- snd1.S (staphylococcal nuclease and tudor domain containing protein 1 S homeolog): enables, IEA
